Organism: Mus musculus
Source: Gene Ontology annotations
Aspect: biological process
Evidence codes: IGI genetic interaction; IMP mutant phenotype

Genes annotated directly (3):
- Gata2 (GATA binding protein 2): acts upstream of or within, IGI with Gata1 PMID:14504093
- Gata1 (GATA binding protein 1): acts upstream of or within, IGI with Gata2 PMID:14504093
- Kdm1a (lysine (K)-specific demethylase 1A): involved in, IMP PMID:17707228

GO term: regulation of primitive erythrocyte differentiation
Any process that modulates the rate, frequency, or extent of primitive erythrocyte differentiation. Primitive erythrocyte differentiation occurs as part of the process of primitive hemopoiesis.
Identifier: GO:0010725
Synonyms: regulation of primitive erythropoeisis; regulation of primitive RBC differentiation; regulation of primitive red blood cell differentiation
Parent terms: is a regulation of erythrocyte differentiation
Regulates: regulates primitive erythrocyte differentiation
